GO term: mitotic spindle astral microtubule end
Species: Canis lupus familiaris
Database: Gene Ontology annotations
Description: Any microtubule end that is part of a mitotic spindle astral microtubule.
Identifier: GO:1905721
Synonyms: mitotic spindle astral microtubule tip
Parent terms: is a microtubule end; part of mitotic spindle astral microtubule
Aspect: cellular component
Evidence codes: IEA electronic annotation

Genes annotated directly (2):
- MAPRE3 (microtubule associated protein RP/EB family member 3): located in, IEA
- MISP (mitotic spindle positioning): colocalizes with, IEA
